Organism: Homo sapiens
Source: Gene Ontology annotations
Aspect: molecular function
Evidence codes: ISS sequence or structural similarity

Genes annotated directly (1):
- HDAC9 (histone deacetylase 9): enables, ISS PMID:21708950

GO term: histone H3K14 deacetylase activity, hydrolytic mechanism
Catalysis of the reaction: histone H3 N6-acetyl-L-lysine (position 14) + H2O = histone H3 L-lysine (position 14) + acetate. This reaction represents the removal of an acetyl group from lysine at position 14 of the histone H3 protein.
Identifier: GO:0031078
Synonyms: histone deacetylase activity (H3-K14 specific); histone H3-K14 deacetylase activity
Parent terms: is a histone H3K deacetylase activity; is a histone deacetylase activity, hydrolytic mechanism
